Organism: Homo sapiens
Source: SynGO expert annotations, shown on human orthologs

Genes annotated directly (14):
- ABI1 (abl interactor 1): (Intact tissue, Cultured neurons, Non-neuronal tissue, Over-expression, Antibody, Confocal, Wide-field fluorescence, Western blot, Biochemical fractionation, ELISA) PMID 17304222
- ANKS1B (ankyrin repeat and sterile alpha motif domain containing 1B): (Cultured neurons, Non-neuronal tissue, RNAi / shRNA, Over-expression, Antagonist / agonist, Antibody, Wide-field fluorescence, Western blot, Biochemical fractionation) PMID 17334360
- CABP1 (calcium binding protein 1): (Cultured neurons, Non-neuronal tissue, Cell-free system, RNAi / shRNA, Over-expression, Antibody, Confocal, Western blot, IP + WB/MSMS, Y2H) PMID 18303947
- CAMK4 (calcium/calmodulin dependent protein kinase IV): (Intact tissue, Genetic transformation, Field recordings, Western blot) PMID 10964952
- CRTC1 (CREB regulated transcription coactivator 1): (Intact tissue, Cultured neurons, RNAi / shRNA, Over-expression, Antagonist / agonist, Antibody, Confocal, Western blot) PMID 22770221
- HTT (huntingtin): (Intact tissue, Cultured neurons, Genetic transformation, RNAi / shRNA, Antibody, Two-photon microscopy, Western blot, Biochemical fractionation) PMID 20739295
- KPNA1 (karyopherin subunit alpha 1): (Intact tissue, Cultured neurons, Antibody, Confocal) PMID 15603742
- KPNA2 (karyopherin subunit alpha 2): (Cultured neurons, Antibody, Confocal) PMID 18303947; (Cultured neurons, Over-expression, Antibody, Confocal) PMID 15603742
- NRG1 (neuregulin 1): (Intact tissue, Over-expression, Antibody, Confocal, ChIP) PMID 15494726
- NSMF (NMDA receptor synaptonuclear signaling and neuronal migration factor): (Cultured neurons, Over-expression, Antibody, Confocal, Wide-field fluorescence, Photoconversion assay) PMID 23452857
- PRR7 (proline rich 7, synaptic): (Cultured neurons, Over-expression, Antibody, Confocal, Fluorescence recovery after photobleaching) PMID 27458189
- RELA (RELA proto-oncogene, NF-kB subunit): (Cultured neurons, Over-expression, Fluorescence recovery after photobleaching) PMID 12947408
- RNF10 (ring finger protein 10): (Cultured neurons, RNAi / shRNA, Over-expression, Antibody, Confocal, Fluorescence recovery after photobleaching, Western blot, Biochemical fractionation) PMID 26977767
- STAT3 (signal transducer and activator of transcription 3): (Intact tissue, Cultured neurons, Antibody, Confocal, Western blot, Biochemical fractionation) PMID 22284190

Further genes annotated to more specific terms (2):
- JAK2 (Janus kinase 2)
- WNT3A (Wnt family member 3A)

Synaptic term: postsynapse to nucleus signaling pathway
Identifier: GO:0099527
Parent terms: under postsynaptic signaling pathway
Child terms with annotated genes: regulation of postsynapse to nucleus signaling pathway (2)
